Gene list: ZNF592 human tf ARCHS4 coexpression
Species: Homo sapiens
Database: Enrichr library ARCHS4 TFs Coexp
Set type: genes whose expression correlates most with the named gene across public RNA-seq samples
Resource: http://amp.pharm.mssm.edu/archs4

Genes (299):
ZZEF1, WIPF1, FGR, REXO1, FURIN, SLC6A6, FZR1, ZNF276, DDX17, PPP1R9B, ATP2A3, LRCH4, ZNF865, NOP9, FGD3, PRR12, GGA3, RNF166, NDOR1, STK40, NUMA1, SPI1, GRK6, ANAPC2, DIDO1,
RELT, SRCAP, SH3BP5L, USF2, WDR81, SEPTIN9, SETD1A, R3HDM4, AP5B1, PKD1P1, HNRNPUL2-BSCL2, IL17RA, ATXN1L, TGOLN2, NFAM1, MARK2, PRPF8, MEF2D, PPTC7, FOXO4, SNRNP70, ADAR, RXRA, RNF44, BLTP2,
MPEG1, PLCB2, MYO9B, ARRB2, CREBBP, NCF2, TEP1, EHBP1L1, TRAPPC10, PIK3CD, SEMA4D, MAP3K11, ATXN7L3, ABCA7, ERF, SRRM2, RP11-206L10.2, RBM38, STK11, POM121, BTBD2, XPO6, ZBTB7B, MYH9, UBTF,
PNPLA6, ADGRE5, PITPNM1, THEMIS2, MAML1, MAN2A2, ARHGAP27, STXBP2, ACIN1, PTPN23, LRP10, SCAF1, SMG5, HIRA, ARHGDIA, PREX1, SF3A1, TRAPPC14, WAS, TMEM164, GAK, AC093162.5, TYK2, DOCK8, CSNK1G2,
ARHGAP4, IGF2R, CTDSP2, NBEAL2, BCL9L, NLRC5, MYO1F, SMAP2, RARA, KLF16, CLASRP, GATAD2A, INTS1, DNM2, MOGS, TLE5, RAB35, PXN, TTC7A, TBC1D9B, ATXN2L, MED15, RAB43, KLF13, IQSEC1,
U2AF2, NADK, ZNF710, TRIM25, MCL1, JADE2, TMEM63A, ARHGEF18, CTDSP1, TAP2, RASGRP2, EML3, PLEKHM2, SF1, SEC16A, RPS6KA1, NEURL4, ZDHHC18, MED25, HDAC7, LDB1, MED12, STRN4, NCOR2, ARHGAP45,
HNRNPUL2, MLLT6, RNPEPL1, VASP, TMEM127, TCIRG1, WASH5P, WNK1, SBF1, SUPT6H, GAB2, PPP1R12C, CICP14, KDM3B, TLN1, AKT1, RP11-958N24.1, TRRAP, STAT6, SSH2, GNAI2, PRRC2B, HCFC1, TFE3, ISY1-RAB43,
MAZ, BAG6, MAP3K3, MBD6, ASXL1, GRK2, HLA-E, NUP210, ABTB1, ZNF316, TGFB1, CTDNEP1, ANKRD52, RP11-2C24.9, FLII, AXIN1, ZNF646, ADCY7, XAB2, UBR4, CABIN1, KMT2B, EP300, DHX38, KHNYN,
USP19, MSN, SBNO2, ALOX5, ARHGEF2, SUN2, PACS1, DCAF15, ARHGEF1, MINK1, MYO18A, PRMT2IP, PRRC2A, SETD1B, BCL6, DENND4B, EFHD2, DIAPH1, CRTC2, PPM1M, BAZ2A, ADAM8, CSK, ANXA11, MAPKAPK2,
ARHGAP30, HLA-B, SIPA1, DGKZ, OGFR, ZYX, SH3BP1, SMCR8, FBRS, ZMIZ2, HCK, ARAP1, PPP1R18, CIC, FBRSL1, LENG8, CCDC88B, GNB2, CSF2RB, DENND3, PBX2, CHST15, PTPRJ, DOCK2, DYSF,
PPP6R1, SP1, MARF1, MAPK8IP3, UPF1, RAVER1, RAPGEF1, KDM6B, HTT, CNNM3, LILRB3, DHX34, STAT5B, WDTC1, ATG2A, FAM78A, PCNX3, KDM2A, TMC6, LASP1, CYTH1, INPPL1, SART1, VSIR, CHD3,
PRKCD, GLYR1, SYMPK, BRD2, SZRD1, PRKACA, TAOK2, ARHGEF11, MKNK2, ULK1, AKNA, FMNL1, FAM53B, SKI, ZSWIM8, ENGASE, CLCN7, CPSF7, HNRNPUL1, CNOT3, TMEM259, KDM5C, GMIP, PKN1
